Organism: Homo sapiens
Source: DSigDB
Evidence: PubChem bioassay activity

Targets (1):
- EIF2AK3 (eukaryotic translation initiation factor 2 alpha kinase 3)

Compound: Colfosceril palmitate
